Organism: Homo sapiens
Source: Harmonizome dataset COMPARTMENTS Text-mining Protein Localization Evidence Scores 2025
Set type: cellular component
Association: protein-cellular component associations from automated text-mining of biomedical literature
Measurement: association by text-mining

Genes (1000):
CDC42, FSCN1, VASP, RHOA, WASL, WAS, BAIAP2, CFL2, MYH14, MYO10, DIAPH3, VCL, HCLS1, CTTN, AKT1, PFN1, EZR, PFN4, PFN3, SRC, MSN, EPS8, TLN1, TLN2, RDX,
WASF2, LLGL1, WASF1, LIMK1, FLNA, FN1, NTN1, SEMA3A, BAIAP2L1, CDH17, FMNL2, DBN1, ESPN, TIAM1, MAPRE3, FLNB, RAPH1, GSN, AMPH, PLEK2, SCIN, MYO5A, PLEK, ZYX, FMNL1,
FLNC, PTK2, BDNF, EGF, BIN1, NCK1, ABI1, ICAM5, RABIF, IQGAP1, ARPC2, BCAR1, BAIAP2L2, NGF, MYO5B, MYH10, WIPF1, RHOG, FZR1, NEXN, ARHGAP35, MYO5C, MCF2, CTNNB1, MTSS1,
MYO3A, CDH2, PIK3CB, PIK3CA, PIK3CG, ARPC3, FMR1, FNBP1L, RHOC, EFNB1, ROCK1, EPB41, SRGAP2, DAAM1, ENAH, FNBP1, DOCK1, RAB5A, EFNB3, GRIA1, EPHB2, ARHGEF2, ARF6, FBF1, ARHGDIA,
RAB11A, ITSN1, CALM3, ACTG1, TMOD4, RALA, KALRN, EGFR, FYN, TRIP10, MYO3B, CALML6, CALML5, CALML4, CALML3, MYO15A, RTKN, SYN1, CDC42BPA, NLGN1, GAPDH, EFNB2, VAV2, FHOD1, VAV1,
TRIM9, RHOB, APBB1IP, CD44, BRK1, MYO19, DNM2, EFNA1, SEPTIN7, ARHGAP1, WHAMM, COBL, ITSN2, RAC2, NECTIN1, CAPZA2, LGALS4, CYFIP2, MAP1B, EFNA2, RNASE1, EFNA5, ACTR2, ABLIM1, NRXN1,
SLCO6A1, PRSS12, DIAPH2, RHOQ, DIAPH1, RHOF, SYP, CRK, WNT8A, SHTN1, MYO6, GAP43, MYC, SH3PXD2A, ARHGEF6, SNX9, GRIN2B, CARMIL1, CAPZA1, WASF3, CDK5, MTOR, TWF2, JMY, CLIP1,
CYFIP1, ACTN1, NTRK2, CTNND1, NRXN2, PAK4, GRB2, FMN2, UTRN, DCC, PXDN, PXDNL, PRKACG, RHOU, PTEN, EFNA3, PRKACB, EPHA1, SRCIN1, NHERF1, TJP1, SRGAP1, MARCKS, WHRN, EVL,
CAV1, MYO1B, EFNA4, ACTN4, VTN, FES, MMP14, MACF1, NTRK1, SHANK3, ILK, ARPC5, GRIA2, ROCK2, GIT1, ACTR3, ABI2, ADD1, GRIN2A, TP53, MYO1A, L1CAM, SLC17A7, SYNGAP1, NCKIPSD,
PICK1, NCK2, CDH5, ADD2, AGRN, MTSS2, MAPK3, NCKAP1, SHH, EEA1, SDCBP, ARHGEF11, TGFB1, TIAM2, EPHA4, EXOC7, PIK3C3, FMN1, NLGN4X, DNAH8, DPYSL2, FGD4, ADD3, SYN3, FXR1,
ITGB1, ESPNL, FXR2, MICAL1, ACTA1, STMN1, CD63, APP, GSK3B, NLGN3, ARPC1B, SSH1, NCKAP1L, MYO7A, RAB35, IGF2BP1, MMP9, TMSB4X, LAMP1, RAB4A, CAMK2A, NRP1, RRAS, SYN2, VAMP2,
EXOC2, NLGN2, PDXP, TMOD2, FGD1, DVL1, CD81, FSCN2, RAB8A, SEPTIN6, STARD13, NAA80, INF2, PRKCA, RHOT1, HOMER1, PLEC, GPM6A, SPAST, PTK2B, EXOC8, ARHGEF28, SRF, ARHGAP44, AFDN,
VAMP7, NF2, RND1, TFRC, PACSIN2, SDC2, WNT5A, PTPRS, INS, MORN4, ERVW-1, FCHSD2, KIF5C, RELN, LIMK2, ARF1, PMCH, JUN, DSCAM, CLASRP, CAMK2B, RND3, PLS3, MAPT, GPHN,
CREB1, SNAI1, DOCK9, ARHGEF12, SDC1, TRIM67, ARHGEF7, SHANK2, TWF1, MYO7B, RAB27A, DLG1, CTBP1, ROBO2, SNPH, TMOD1, LRPAP1, LASP1, NGEF, ABL1, PCDH11X, CLTCL1, SMURF1, MYH2, TMOD3,
CLTC, PLXNA4, PSTPIP1, LIMA1, EPS15, FBXL15, CORO1A, ICAM1, LCK, PPP1R9A, MYH9, EXOC3, CBL, INPPL1, KDR, ANXA2, DOCK10, CSK, SPIRE1, CARMIL3, KIF1A, PARVA, CTNNA2, MMP2, ARHGEF15,
KIF5B, VSTM5, GIT2, PALM, CD9, CXCR4, WDR1, ARHGAP24, MPP3, ERBB2, CTNND2, TSG101, PPP1R12A, THY1, PLXNA1, SYT1, DNM1, NEO1, MPP2, FARP1, SOS1, SH2D3A, ITGA5, MYLK3, CASP3,
ANK3, EPS8L2, PLS1, INSR, ARPC1A, SHANK1, GIPC1, LYN, SLIT2, FERMT2, ARHGEF1, FGF7, FGF22, SDC3, EXOC4, ANLN, OPHN1, FGF8, SHC1, NLGN4Y, SCRIB, DCX, EXOC6, CD2AP, GRID2IP,
CORO1B, RALB, PCDH15, MYL9, VANGL2, RAB11FIP1, ANK2, DLL4, PARVB, RACGAP1, SYNPO, CRY2, FGF10, CD151, GABBR2, FGF18, WIPF3, FGF16, NCAM1, FGF4, HDAC6, GPC1, FGF6, FGF17, FGF20,
ERVFRD-1, MYH15, CADM1, EPHB1, ARAP1, FGF3, ACTR3B, MAG, LIMS1, FGF5, ECT2, ERV3-1, TAOK2, PLCD1, OCRL, MYO1F, ARHGAP22, FLOT1, SCUBE2, STIM1, MTPN, SLIT3, FGF9, STK24, ACTR3C,
CPEB1, PKP4, CXCL12, ROBO1, SYNE2, RAP2B, EPN1, CD4, ITGB3, TRIOBP, DLGAP1, WNT3A, TRPC5, LGALS12, ARL13B, SNAI2, SYK, NFASC, TNF, ACTN2, SEMA3F, DPYSL3, PRICKLE2, GPM6B, CD82,
NECTIN3, MARK2, NTF3, KIF17, RHOJ, PREX1, RND2, NRCAM, PLAU, EXOC5, SEPTIN2, SEPTIN9, ARHGAP17, SNAP25, CARMIL2, NHERF2, NGFR, RAB13, PRICKLE4, SDCBP2, MYH1, MAP2K1, FBLIM1, EHD1, ASAP1,
CELSR3, GRM5, CRMP1, NDEL1, ARHGEF4, TRPC1, DAG1, FCHSD1, DOCK3, EPHA2, FCHO1, MYL2, MYO1E, PRICKLE3, PARVG, ATAT1, MAPRE1, SH3PXD2B, UNC5A, ARF3, SDC4, PLXNA3, TMEM97, PRKCZ, FURIN,
IGF1, PUM2, OCLN, RAB6A, ABL2, MYRIP, USH1C, NEDD9, LMOD3, MYL12B, RALGDS, STAT3, DOCK7, ITGA2, PTPN12, GFAP, LMOD2, MYO9B, PALLD, GOLPH3, WNT7A, CTNNA1, HRAS, CLASP1, TOX4,
MYO18A, PIEZO1, PLXNA2, MAPK1, ARRB2, HSP90AA1, GJA1, VAMP3, DNASE1L1, EXOC1, SYNJ2, ARFIP2, RAB10, EIF4E, TENM2, CCND1, RAPGEF4, ZEB1, RAB7A, HSP90AB1, DSTN, STMN2, UBE3A, CLASP2, PFN2,
FSCN3, ARC, DOCK2, LRRC4B, ZAP70, RAB21, RHOT2, DMD, NEBL, ACTN3, TRIM46, VPS4A, TRAK1, CDH9, PRKD1, RACK1, CDH23, ERC1, DBNL, DAB2, DES, SPTBN1, DISC1, EPN3, RHOV,
ITGAV, ADAM10, LMOD1, GNAQ, NF1, PTPRA, PODXL, CYTH1, NEB, ARHGAP31, CACNG2, RHOBTB1, STX1A, ISL1, SPATA13, EPS8L3, S100A4, ITPR1, FLOT2, ANKS4B, CDH11, TRPV4, APPL1, PCDH17, RPS6KB1,
PLAUR, EPHA3, MAPK8IP3, SYNJ1, SPTAN1, PI3, CRKL, KLC1, PALS1, ARHGAP32, HIF1A, DLC1, AMOT, DCTN1, FZD7, RHOH, FOS, GNA12, PACSIN1, NEDD4, CDK1, BCL2, PTPN1, TSC2, LATS1,
PKP1, CGNL1, BACE1, CLINT1, PLCG1, PTPN11, RHEB, DSPP, ADAP1, LRP6, MYO9A, ELMO1, MAPK8, HAS3, TRPC6, SYT4, FCHO2, VAV3, LRRC7, FLT4, PPFIA1, WASHC2C, GNA13, CAPN2, EHD3,
CD8A, PHGDH, RAP1B, UNC5C, NES, LRRK2, TRAT1, SH3KBP1, HSPA4, PGK1, PRNP, PPFIA3, MAP7, MAP4K4, STX4, RYK, EPN2, PVALB, TSPAN7, NTF4, ARHGEF18, SNCA, DOCK5, HIP1R, TCHP,
CPEB3, CHN1, KANK1, TPM4, DVL2, NUMB, MRTFA, NAA15, CD47, MMP7, TPM1, RAP2A, LOX, MLPH, GAS2L1, SH3GL2, FILIP1, STK11, CIB1, BUB1B-PAK6, G3BP1, TGFB1I1, ARHGAP5, ARHGAP18, DSG3,
UNC13B, ALDH7A1, ARAP3, PLPPR3, FMNL3, TJP2, NUMBL, SLTM, TENM4, FAT2, IL1B, SLC9A1, EEF1A1, TRPM7, CLSTN1, ITGA3, THBS1, TRAK2, ANK1, TUBB3, CYRIB, RORA, ARRB1, GPSM2, KLC3,
TARDBP, TMIGD1, PATJ, BGLAP, LZTS1, H2BC21, HSPG2, KIF15, PTCH1, SNAP23, ARAP2, ITGB4, LMNB1, CYTH2, CAPZB, CDHR2, SMOX, RAB17, ELAVL4, PLXND1, ANXA5, NOSTRIN, PROC, EPS8L1, SYNE1,
LRRTM2, ITGA6, LRP8, MECP2, YWHAQ, STK10, DNM1L, SEMA4D, FUS, PIK3R1, ARFIP1, CDON, VPS72, PAFAH1B1, RAB3IP, WNT11, FERMT1, CD209, CAMK4, ARF5, UNC5B, RAPGEF3, HSPB1, ITPR3, CORO7-PAM16,
LCP2, CNTN2, IGF1R, TNS1, KIF20B, KIF3A, FGF13, GOLGA2, SEMA3B, SEMA3E, KCNA3, ITGB2, CLDN1, ULK1, PROM1, CAMK2G, UBE2Z, LRFN2, CLIP2, CYCS, NOTCH1, MAP4, CTRL, CXXC1, LMNB2,
PRG2, ARHGDIB, PRAC1, CACNA1C, SMPD3, PLXNB1, SOD1, AKAP5, EHD2, BOC, ABLIM3, GPC4, NFKB1, BRAF, ARHGEF9, CAMSAP2, SEMA6A, PKP2, ACAP2, NEFM, DAAM2, ADGRB1, SEPTIN5, SH2D3C, TUBA1A,
CSRP1, KIF5A, DST, CHL1, ARHGAP26, HSPB3, KCND2, ARHGAP12, PDGFRB, DOCK4, TPM3, DYRK1A, PTPRC, PSTPIP2, PECAM1, DOCK8, CELSR1, ESR1, AGFG1, AXIN1, MYL12A, ARHGDIG, AHNAK, IGSF8, SPEF1,
PKM, ITGB1BP1, CAMSAP3, PARD3, HSPB2, RHOBTB2, LGALS3, ROBO3, BECN1, MYOCD, ACAP1, SEPTIN11, RIPK2, SLC32A1, LMNA, ADAM17, ICAM2, FZD9, HNF1A, CHIC2, BST2, LIN7A, PRSS57, ATG7, RALGPS2,
CLDN7, TWIST1, SH3GL1, ORAI1, PRKD3, LAMP2, TPPP, ITGB5, OMG, DIABLO, RAB3A, RTN4, PPP1R9B, IL6, TNK2, STXBP1, BASP1, CAPN1, HNRNPK, TTL, KLHL17, PORCN, DCTN2, RIN1, ADGRL1,
MAPK8IP1, TPM2, GRIA4, PLD2, KARS1, SEMA3C, CAMKK2, LUZP1, CD2, TBC1D10A, DSG2, CBLN1, ERBB3, YWHAZ, MRAS, RUNX2, FAT1, MMP24, SLCO1B1, PALD1, RPSA, ELMO2, JTB, TOM1, IQGAP2,
CPEB2, GLB1, PSEN1, CDHR5, FLT1, BCR, TUBB2B, SV2A, NTRK3, HSPA8, MARCKSL1, ARVCF, PKP3, YAP1, LEP, GPR132, DYNLT1, CCL2, SOX2, SNX27, CCR5, CASK, DOCK6, RIMS1, ACAN

Set: Filopodium
Thin, stiff protrusion extended by the leading edge of a motile cell such as a crawling fibroblast or amoeba, or an axonal or dendritic growth cone, or a dendritic shaft. (Gene Ontology, GO_0030175)
Link: http://amigo.geneontology.org/amigo/term/GO:0030175
